Organism: Danio rerio
Source: Gene Ontology annotations
Aspect: biological process
Evidence codes: IMP mutant phenotype

Genes annotated directly (1):
- cxcr3.2 (C-X-C motif chemokine receptor 3, tandem duplicate 2): acts upstream of or within, IMP PMID:20424185

Further genes annotated to more specific terms (1):
nsmaf

GO term: leukocyte migration involved in immune response
The movement of a leukocyte within or between different tissues and organs of the body as part of an immune response.
Identifier: GO:0002522
Synonyms: immune cell migration during immune response; immune cell trafficking during immune response; leucocyte migration during immune response; leucocyte trafficking during immune response; leukocyte trafficking during immune response
Parent terms: is a immune effector process; is a leukocyte migration; part of immune response
Child terms with annotated genes: leukocyte chemotaxis involved in immune response (1)
